Organism: Homo sapiens
Source: Human Phenotype Ontology gene annotations

Genes with this phenotype in their diseases (1):
- IRF4 (interferon regulatory factor 4): immunodeficiency 131 (OMIM:621097, 1/1)

Phenotype: Adenoiditis
An inflammation of the adenoid tissue.
Identifier: HP:0031458
Parent terms: is a Abnormal nasopharyngeal adenoid morphology
